# StemCell_Dekker06_600genes

Organism: Homo sapiens
Source: GeneSigDB
Tissue: Stem Cell
Study organism: Human
Platform: Custom cDNA Array
Source paper: PMID 16455954, TableS11

Table S1. Genes induced by KLF2

Genes (546):
TIMP3, TSPAN7, CTNND2, PLLP, PMP22, GFOD1, EFHC1, NAGA, SLC35A1, AMBN, PTPRJ, PTTG1IP, GALR3, LMO7, LMO4, ITLN1, DDX39A, QTGAL, MESD, LRCH3, ALCAM, TLR6, ACAD11, KIFAP3, DDX31,
LMNA, TRIM36, COL6A3, KLF2, GSR, EYA4, PSMB9, IGFBP5, GRN, CAPN2, DOK4, CKB, IGFBP6, BST1, MCM9, ANO1, ZNF214, PLS3, IFIT5, SPINK13, EPB41L5, KDM4C, ABI3BP, CASKIN2, CDC25B,
NUAK1, BMP1, POU4F3, HPSE, OBSL1, TXN, UBA2, GXYLT1, RNF113A, CCL22, NAALADL1, CPVL, C1R, NADK, WIZ, USP16, ZNF212, ECT2, TFAP2C, THBD, CBFA2T3, EGFL7, ANXA3, ADAM8, ST3GAL5,
ITM2A, STX7, ATP2A3, IRF1, FMR1, C2, ARHGEF3, CTSL, TINAGL1, MUC3A, VWF, POU3F4, MAP4K4, TREM2, SLC15A3, SLC12A1, RASSF1, CREBBP, C1QTNF5, RETREG1, E2F8, RAMP2, ADAMTS4, PHTF1, RIOK3,
GSE1, MTMR3, FRG2C, KCTD15, SLITRK3, MARCHF2, GIMAP6, NFKBIA, TNFSF12, TNFRSF17, GPR19, CCR8, SYCP1, ECM2, OSMR, CHST8, TTC22, DDX50, PSMB10, MAGI3, CYLD, OCEL1, NQO1, MELTF, CD68,
SLC35E1, MARCHF6, KCNQ5, CIAO1, PLAAT3, ATP2B4, HPCA, ERMP1, ALOXE3, PKN3, NFRKB, TYMP, PTGIS, BPY2C, LIMS2, PTPRG, MANBA, SH3BP2, EVX1, IFIT3, PALM, DUSP7, ZNF687, SMG9, GBA2,
RIPOR1, NLRC5, ANXA7, SENP1, ESYT2, SDK2, HYAL2, ITGB4, FAM107A, DELE1, SULF1, CANT1, PPIC, ALDH1A2, DUSP3, RCN2, CYP1B1, DST, SOS1, SULT1A1, CPN1, ST6GALNAC1, SLC35F6, ASAH2, CDON,
CPE, PLA1A, STXBP5L, ZNF770, ECE1, NECAB1, RPL7, PTGDS, SEMA3F, DHH, ASNS, HSPA1B, SNCG, KCNN4, MALL, TCF21, SYNPO, TNXB, PALLD, POMC, CNGA1, BTG2, ELN, SLC30A10, BORCS8-MEF2B,
NDRG1, COG7, GPX3, IL18BP, SEMA5A, ADAM28, TMX2, SLC7A11, IKZF2, OPCML, ADAM19, CT45A1, LTK, MYO1C, MPZL2, PCMTD2, LMCD1, CMKLR1, KLHL42, SFTPD, PLPP3, TMEM106B, CAT, PLEC, ZBTB48,
TCN2, CNOT8, FOXM1, ANKUB1, LTN1, TANC1, RASL10A, PIP4P1, RASL12, PLXND1, PCGF2, CALM1, NOS3, TSPAN2, ASPM, NCAPH2, OGDH, LYNX1, CDA, AVPR1A, COL5A2, FGR, MAPK9, GGCT, PEA15,
PYGM, LGALS9, APOL1, RP5-892G19.1, AKR1C4, DENND2D, ECM1, FBLN2, TMEM62, TIMP1, S100A6, GLT8D1, ABI3, GPR137B, ABCG2, BAZ1B, NDUFB5, BSG, KLK10, PTOV1, ACTL7B, NIPAL3, NASP, PIP4K2C, DAPK1,
CHST3, FABP2, SLC15A2, CSN3, SIDT2, FGF8, CCDC69, STOM, EPHB4, LIMK2, SLC16A2, DISC1, UBE2L6, SPAG16, CDH11, ZMIZ1, AQP3, DRAM1, LGALS4, HEXA, TMOD1, BTK, ASAP2, ALMS1, RBL1,
RAPGEF3, ADGRG6, ICAM4, SMAGP, MMP28, ANK2, NAB1, CRABP2, WWP2, EMP2, ZFAT, CEP83, GLUD1, EIPR1, STXBP1, SP100, KIF1B, PHOX2A, MYOM2, LOX, ZNF692, PAPSS2, MEF2D, ITGB5, GATA2,
GUCY1A1, SCN1B, MUC13, RNF125, SLC8B1, NINJ2, PGM5, SLC6A6, CD320, HPCAL1, ANKRD13C-DT, CCN3, CNBP, CEBPD, GNMT, AP1S2, TCF7L2, DNASE1L1, GCLM, MOV10, HYAL1, UGDH, ADAM15, FLT3LG, PTPRA,
WNK1, COQ4, CCN6, SEPTIN9, AURKB, EPC2, ATP8B2, EXOSC6, SLC48A1, IGF2R, KBTBD2, RAMP3, ABCB6, EIF4EBP3, LCN1, NHERF2, BRME1, TMBIM6, RELA, YBX3, IFNAR1, NPDC1, DUSP5, C14orf132, PARD6A,
WDR74, ACKR3, SOCS5, CD47, PON2, MVP, TXNIP, PERP, TNFAIP2, TSPAN9, KITLG, ZC3H13, AKAP1, YAF2, ILRUN, CASP1, ELOVL1, CFAP298, ARPC1B, IGSF9B, AOPEP, STK3, KLF13, EMP1, TK1,
IDS, PMPCB, TBR1, NET1, SUZ12, MRAS, THEM6, RRAGD, LINC01590, NPTN, DNAAF4, PLBD1, IPO9, GHR, PTPN20, OBSCN, SULF2, NDUFA8, ZNF324, IL1R1, RAD50, HGF, PSMD10, LRIG2, SLCO2A1,
ACTN4, ADAMTS9, WDR75, VSIR, CDS2, ZNF28, APLNR, ANKRD34C, CARM1, RWDD1, SH3BGRL3, ZFYVE28, CREB3L1, PDLIM4, HOOK2, FOXP1, ASIP, ACP5, DUSP22, MYOF, TAP2, XAF1, ARHGAP23, JAM2, HCST,
LFNG, PCDHGC3, TRIM25, DOC2B, GJC2, C19orf33, ADCY4, BHLHE40, SOX13, F11R, PRODH2, TANC2, ZFYVE21, RALGAPA2, SERPINB1, INPP1, KLF3, VAMP4, C1orf115, DDR2, IGF2, NUP160, ADIRF, IL33R, GNL1,
EEF1A1, ULK4, KYAT1, SDC1, LMBRD1, ERG, ACVRL1, KCTD12, BCL3, BCL11B, ENTPD1, JAG1, MEOX1, OAZ3, CCND3, AFDN, LRRFIP1, RRAS, ITGA9, HCFC1R1, FGFR3, POF1B, SLC35D2, PHF2, PROS1,
CD55, PDE7A, RAC1, CSF2RB, C19orf12, NEK9, APOE, VPS45, TP53, PI16, ATP6AP1, TPP1, PTPRS, NSUN2, EMP3, SLC3A2, ATP6V0A2, HHLA2, CTSH, PODXL, ID1, EPAS1, H2AZ2, SLC67A1, FGF18,
IQGAP2, SLC22A7, ARRB1, ANXA4, GOSR2, TLN2, NCEH1, AQP1, DLL1, MKNK2, TNFAIP6, KIF26A, LTC4S, CAMK2B, SPINT1, AFG3L2, PTHLH, TTC13, CD248, BCAT1, SRSF5
